Organism: Homo sapiens
Source: ChEA3 tissue library, heart
Content: genes co-expressed with the factor in samples of this tissue

Co-expressed genes (300):
SWT1, PDIK1L, LRRC40, TOP2B, ETAA1, SMAD5, ELMOD2, IFT88, SEPSECS, SRBD1, NBN, NUDT21, ZBTB41, CMTR2, ZNF12, RBAK, LRPPRC, AASDH, ARHGAP12, KIAA1586, RAP2A, BBS10, ZBTB6, ZNF518B, SIKE1,
KBTBD7, STYX, USP1, EXOC5, THAP12, FIGNL1, VPS54, STAG1, EFCAB7, FPGT, FOXN2, PKN2, TBL1XR1, DCLRE1A, SP4, ZMYM1, MANEA, RBM27, EEIG2, SEPTIN10, VPS35, ZNF654, WDR35, ARL6, PJA2,
MIB1, ZNF644, ZNF502, WDR5B, OXR1, ZBTB33, TPP2, KLHL9, WDR48, KLF12, PANK3, ZNF823, ZNF84, ZNF836, MLH3, PTAR1, ARL5A, RLF, UBR1, NEDD1, PIK3R4, ZNF33A, SNX4, CEP57, FANCL,
ARMCX5, DCK, MAN1A2, CGGBP1, KMT5B, ZNF510, INTS2, TMEM106B, ZNF180, LTN1, FEM1B, ZNF594, ZFP37, SF3B1, CEP70, CASD1, SNX13, ATG4C, AGPS, CRNKL1, ASTE1, PIBF1, ZNF449, CCDC121, NAA35,
ZFYVE16, THUMPD1, SAXO6, ZNF572, NLGN1, ZBTB26, POLR2B, EIF2A, PIK3CA, ATF2, SPIN1, DEK, LRRCC1, TBC1D12, TRAPPC8, CCDC50, MED7, CEP162, ZNF443, ETNK1, TASOR, MAPK8, ZCCHC4, RCBTB1, SMIM13,
GCFC2, LANCL1, ING3, RSBN1, MAP3K2, LZIC, RRP15, LIN7A, IBTK, KCTD3, TAF9B, EPC2, ARL5B, SLF1, ZFP62, IKZF2, SLK, APC, LRP6, PALS1, BLOC1S5, IREB2, ALG6, ZNF432, KIAA1143,
HLTF, SAMTOR, SUZ12, ACTR8, ZW10, GPSM2, HECTD1, ZNF354C, MTMR9, ZMYM5, DESI2, ZNF627, CCNT2, ARMC1, ARFGEF1, CNOT7, SETX, CSRNP3, NUP58, PDS5B, NUP35, CDKAL1, GPRASP3, ICE1, METTL18,
TADA1, ZBED8L, CFAP418, SCAF11, KBTBD2, UBTD2, MIS18BP1, ZDHHC17, SPATA7, GNPDA2, MATR3, GPD2, RANBP2, ZNF615, ZNF616, ZNF542P, MSANTD4, ABRAXAS2, NHLRC3, ATF7IP, ZNF14, VMA21, BARD1, ESCO1, ATG5,
PRELID3B, ATP11B, FAM135A, ATE1, PEX13, APPL1, RNF19A, UFL1, RNF139, NBAS, NEK1, TMEM170B, PPP4R3A, CAPN7, SKIC3, MAP3K7, XPO1, TMTC3, GMFB, COG3, BLTP3B, IPO7, HCFC2, CCDC126, ZNF367,
PMS1, AEBP2, EXOC1, YOD1, SMARCAD1, CEP192, CNOT6, ZNF770, ABHD13, TXNDC16, SLC30A6, PRPF39, ZNF606, NUFIP2, MED23, CUL2, GPBP1, MAP10, LNX2, ZNF614, ARHGAP5, CNTLN, ZNF33B, SFR1, DPY19L1,
WDR36, ZNF678, GPATCH11, PWWP2A, LIN7C, ZNF451, FNIP1, RAD21, NADK2, BMPR1A, ZNF146, ANGEL2, TRMT11, CDC42, GUF1, ZFR, CARNMT1, ZNF697, U2SURP, ZNF329, C9orf72, MKLN1, TOPORS, ZSCAN26, ZNF420,
ZNF709, PLEKHF2, TNPO1, PRORP, TOMM70, DENND4C, DUS4L, AGGF1, STAM2, SOCS4, ATL2, AP5M1, ICE2, SCYL3, CENPC, DHX40, RPS6KC1, PYGO1, CPNE3, ZNF507, VCPIP1, ZBTB44, RP11-382A20.3, ARMC8, ZFX

Transcription factor: ZNF501 (zinc finger protein 501)
